Organism: Rattus norvegicus
Source: Alliance of Genome Resources disease annotations
Evidence codes: IEA electronic annotation

Associated genes (1):
- Sftpc (surfactant protein C): implicated via orthology, IEA based on Sftpc (Mmu)

Disease: desquamative interstitial pneumonia
An idiopathic interstitial pneumonia that is characterized by the accumulation of bronchiolocentric alveolar macrophages in alveolar spaces and interstitial inflammation and involves mild bronchiolar fibrosis and chronic inflammation.
Identifier: DOID:0050158
Synonyms: DIP; familial desquamative interstitial pneumonia; familial desquamative interstitial pneumonitis; ILD, DESQUAMATIVE; Interstitial Lung Disease, Desquamative; RBILD
Parent terms: is a idiopathic interstitial pneumonia; is a interstitial lung disease; is a genetic disease
